TRIM22 (tripartite motif containing 22) (part 1 of 2)
Homo sapiens, GTRD 20.06

Method: at least one ChIP-seq meta-cluster of the factor in the promoter, -1000 to +100 bp from the transcription start site

Bound genes (6062):
SMC2 KCNK7 ANKRD6 TNIP1 ICMT NCOA4 VPS26A FAM66C SLC2A5 RASL11B ENSG00000232022 CFAP69 ADSS1 ADAM10 RPL30P9 SH3GLB1 ENSG00000233492 AL391863.2 RAD52 ENSG00000228274 RNU6-1149P ENSG00000183674 LOC124902769 CCNJL AC104389.2
UPF2 KLHDC8B AC068831.6 IPO9 PSG8 EXOC5 ENSG00000259228 CES5A ARHGAP40 HDAC5 EML3 LOC124902888 TRAV9-2 BBS4 METTL5 UTP25 UBE2I DNAJC8 CT45A1 LAMTOR5-AS1 AL445190.1 CNTNAP2 HNRNPK PARAIL FKBP1A
ENSG00000204685 FRMD3 N4BP1 ALG5 SCGB2A2 ATG12 BECN1 ZNF20 LOC124909376 YBX3 AC009292.2 H2AZ2-DT AFF1 ESR1 DCXR AXDND1 AC009127.1 NRIP1 ENSG00000280136 ANAPC2 B4GALT6 PRKAG1 ADGRA3 SLC35B2 ZC3H12C
DIO2 ABR TDRD7 GALK1 EIF2AK3 UBXN1 IGHV7-27 ALG14 APOLD1 DMKN CXorf66 AL158801.3 ENSG00000256826 C9orf40 GOSR1 PLP1 CLPB TMEM134 NUDCD3 RAB33B-AS1 CTDSPL TRGV1 MAGOHB LRP10 B4GAT1
AIPL1 ENSG00000224465 DENND6A-DT RPL21P25 DRC12 MTFR1 WSCD1 CRBN FLJ38576 SELENOP MIR4448 STX3 ESCO2 CPSF6 PRAME-AS TBX21 FRAS1 TMEM201 CUEDC1 ENSG00000271443 EFNA4 MRTFB NIPSNAP2 LINC02762 DDX21
ENSG00000239899 CT45A10 RNASEK-C17orf49 FXR1 AARS1 AC009093.2 PACSIN3 FDXR HS2ST1 AC005972.1 ULK3 ABHD14B S100A13 SESN3 FXN AP000936.1 ENSG00000275386 RNU6-743P TLDC2 HNRNPA0 LZTS2 RGPD8 MTMR4 OCRL AC010654.1
RPSAP31 ZNF827 ENSG00000261886 CPVL GCAWKR EIF3G MIER2 SLC25A4 PDGFB ST8SIA1 ANKRD23 ARHGEF17 GSTO2 NAT1 MIR6728 TOE1 ACTE1P TRAV13-2 RMI2 SRI SIGLEC17P MIR375 TLR1 SUDS3 MTDH
BCS1L LINC02642 AC093523.1 GLUD2 ENSG00000266955 HOXB5 SLC26A11 NDUFB7 ASXL1 GOSR2 ENSG00000264488 PTK6 AL109945.1 GRK2 WAC SH2B2 Z95114.4 RNF44 TAB1 ENSG00000231150 SNORD58B SNHG16 ENSG00000279742 SNORA37 CENPO
PSG4 DNM2 BIVM TIGD2 NPAS1 SIDT2 DSEL-AS1 PHYH LINC02168 CDK5RAP2 AC009720.1 SPIN3 TAT-AS1 CNOT6 ENSG00000214347 SLF1 ASNSD1 ACTA2 CPEB4 FAM168A ERC2 ZNF185 IKBKB-DT AGO3 ANKRD12
THBS1 MOCS3 CORO1A WASHC2FP TMEM18 H2BC8 C19orf48P METTL16 HCN1 TMEM82 ENSG00000259843 COXFA4 SLC30A5 LPCAT3 RNY1P11 EIF4EBP3 AL358473.1 SLC2A1 TIMM44 SNAI1 MTO1 C2orf42 ZNF507 ASTL SEMA3D
RBM4B ENSG00000228327 IL17RD ENSG00000198211 VPS8 TMEM260 DGKZ MAP6D1 ENSG00000249673 CNKSR1 SLC25A22 RWDD3-DT OSBPL3 TADA1 ATM TMBIM1 ENSG00000259130 MTIF2 SLC35E2B ENSG00000244513 FLVCR1-DT IGFBP2 ZNF691 CLCN7 COMMD8
SLC25A5-AS1 RPS20 NEU4 ENSG00000229204 LINC01353 SLC60A2 PIAS4 AC010336.1 SMG1 ENSG00000279035 FRG1BP SH3BGRL3 TZMP1 C6orf52 LINC02716 ENSG00000282278 SLC15A4 RN7SL337P AL078581.3 GNAT1 ABCC12 NAPSA ZNF786 AC244453.2 AC004054.1
ELOVL5 ZNF581 LINC00850 OGT OTUD4 VPS72 AC009902.3 MTERF1 CSH2 SGCE B9D2 CIZ1 SLC25A33 SP2 GALNT16 LINC01671 SNAPC2 TMBIM6 FAM21EP ARPC4-TTLL3 FARP1 LYSMD3 PI4KB KMT5B ENSG00000234036
TMCO4 GRASLND CSNK1A1 CAPN7 CENPB HEXA-AS1 SCIRT ENSG00000268163 CLDN14-AS1 CUL7 NDUFS3 TGFBR3 NSUN4 CRIPT ADGRB3 MTMR9 ATF4 TJAP1 MIR100HG EIF4H PROB1 TCTN3 MPHOSPH6 PINK1 GNAS
TRBV13 RN7SKP114 AP004609.3 SLC25A5 RPL5P7 CENPA ZNF566 ENSG00000261717 AC023300.1 XPR1 HDAC8 NPC1 PCDHGA10 SLC2A4 LOC124900175 RN7SL564P ENSG00000272721 ENSG00000272762 KLF6 PGBD2 RPH3AL SLC39A14 XYLT1 GAD1 LILRB1
SCN2A ENSG00000260608 MED20 TRAF6 IBA57 PHPT1 ZNF224 MLF2 DOHH RAC1 BICD2 PITPNA MIR3681HG ENSG00000253549 CFAP57 EXT2 GNPAT PSTK RRS1-DT ZNF84 TOMM20L SEMA3B CCR1 MINCR POU2F3
DSE ARNT HMGA2 SLC29A1 GIPC1 STX16-NPEPL1 MAP2 TSC22D2 UBE2G1 LOC124900217 UPF1 LINC02987 BRD3 DCPS AC008507.2 LITAF PGRMC2 HMOX1 NXT1 KRTAP5-5 RTN2 MIR142HG LOC102723690 AL139384.2 RRS1
NOS3 ARIH1 AC011450.1 TSTD3 AP000757.2 HDLBP NAA30 ENSG00000273674 AC007922.1 MARK4 IDNK CREB1 LOC124902860 FCRL2 TRIM26 GPR162 COX6A1 LPGAT1-AS1 KRIT1 U47924.2 RIPOR2 MIR7157 MIF ENSG00000270982 ENSG00000269737
ENTPD3-AS1 ENSG00000239828 RASD1 SHISA5 EIF2AK1 NOP10 COX16 EMX1 MICA SUB1 EPHB6 LINC02280 LCP2 TNRC6C ALPL RFX3 AC006116.6 TRPC4 VMAC ENSG00000228432 FGF13 AC015712.1 CSMD1 RNU7-140P SNX17
FGD5-AS1 CHD8 PFAS PARK7 GPNMB AGTRAP SLC18B1 AC087289.5 HLCS-AS1 ENSG00000256984 MPC2 SERPINB8 NCDN TIPIN CGN NEK6 NSUN2 ZNF268 ENSG00000236591 AP003064.1 P3H4 ACAP3 FBXL9P TENT4B ANKRD2
ING5 BLTP3B IGLV6-57 PPP4R3A PCID2 OVCA2 MOB3B ENSG00000223503 RNF7 ENSG00000276718 MUS81 SLC25A10 ENSG00000215838 AL513314.1 TLE1 NOP2 BCO2 ENSG00000162840 ZNF576 MORF4L2 TULP3 NDUFB10 RGS10 RGS9 SCN3A
SGSH ATF6-DT CAMTA2 ENSG00000260342 ENSG00000225746 BBS5 MIR2113HG Y_RNA PXN-AS1 NUSAP1 SLAMF8 H4C16 KLK10 VXN RHOC ASIC1 PFKL MGAT5B RTN4 AC008572.1 ENSG00000274605 BLOC1S1 KIAA1191P1 VSTM2L AHCYL1
GIRGL DIAPH1 UTS2B POLR2H PHB1 AL158817.1 OTUD3 TRIO BPNT1 GNS GCNT1 RPL36 CCT4 WDR38 RNU6-611P MAP4K2 CDC6 MAPK9 ENSG00000256837 SDC3 CARS2 DRC3 AL121829.2 ENSG00000278039 FBXO6
ENSG00000279410 NRDE2 SMARCE1 FGD6 KCNJ11 ENSG00000174840 SFN SH3GLB2 COG2 ENSG00000231424 ANXA4 ARMC12 RC3H2 LGR6 C17orf75 MAN2C1 CHCHD2P1 LINC01716 PLA2G4E-AS1 MRPS25 BCKDK AL353801.3 GARNL3 AC018761.3 RANGAP1
EIF4B TMPO-AS1 ZNF568 COPS5 C2orf92 HGFAC UNC119 PAWRP1 SPEF1 NFATC4 CALB2 P2RY2 FLRT3 AC022098.2 MRPS5 ZNF155 CREBZF LOC124900372 RNU5A-1 STK32B PPIF PKM LOC101927839 ENSG00000230955 OGFOD1
TMEM106A UBE2M TBX1 STARD3NL HCG27 RBBP8NL TMC1 ENSG00000259060 ENSG00000269590 NFE2L2 AFG2A FKRP ZNF713 RPS28 PATZ1 SNX18 LOC101926907 PSD4 FLG-AS1 ENSG00000277040 RPL23AP82 ARHGAP21 CFLAR TMEM91 SYK
EIF3F SGCA TOM1 CBX4 DNAAF10 LTA4H MIR759 LINC00339 CCDC59 CD300LG SPATA1 SLCO2B1 NTRK1 ARHGEF1 PIGF CDK16 IL19 IL7R SNORD1C ENSG00000241146 LOC107986277 ENSG00000269139 ADORA2A JMJD6 MILIP
ENSG00000206145 SRPK2 AL354813.1 PLK1 CGB1 KLHL26 ENSG00000262691 ENSG00000251583 GRAMD2A XXYLT1 MIR4300HG KDM5A SH2D6 TTC13 AC079305.3 POLR2J4 INPP5K RNF138 PPFIA3 TNIK ENSG00000249540 CLTA TXNDC9 SH3GL3 ENSG00000248926
RRP1 ENSG00000231547 ENSG00000225813 LINC01623 DYNC1LI2-DT GSN UBE3D SNX12 ENSG00000226945 ATXN3 GTF2IP12 SEC31B RB1-DT ENSG00000251161 PTPN2 PLOD1 SLC39A4 AP2A2 ADK HEXA ENSG00000237301 MRPS33 ENSG00000257800 DISP3 NKAIN1
SLC2A8 ESPN PSMD11 ENSG00000278952 ARL8B DCLRE1C PSMD14-DT FBXO17 AL008718.2 PLEKHG5 ENSG00000225969 ENSG00000255136 TAF9 PIH1D1 CPSF1 GSR HOXC13 PRDM1 RASSF4 MIR210 ARRDC2 SEPTIN5 ARMC7 ADPGK-AS1 GNA12
SERPINH1 LINC01531 EXOG SELENOF ENSG00000226419 TRIM47 TMSB4XP4 DHRS7 ABCB8 ENSG00000279174 IFNGR1 AC134312.6 CDH11 YTHDF1 XPO1 ENSG00000267396 RAET1K ENSG00000280177 LINC02324 PCED1B RANBP9 DYRK4 TRAV6 NSMCE2 CCDC28B
PMEL ENSG00000266929 MYH9 PSMD6 TOP2A AL109614.1 PCDH8 PDK2 COMTD1 LOC100128059 PSG6 MIR548X2 SPATS2 KCTD6 APMAP RAD51AP2 IGSF9 ENSG00000261553 ANO10 ENSG00000263125 LINC01609 MRPS12 THAP12P5 ATP5MJ ATPSCKMT
ENSG00000279884 AC090791.1 AP3M2 ENSG00000257808 RSPO2 FMC1 MLLT1 CCDC196 ARCN1 RPL18A ELAVL1 TLL2 ENSG00000260249 PRMT5 ENSG00000234076 CASP7 SERF2 ENSG00000238344 KLHDC9 TRAV8-2 NEK7 ENSG00000244036 RBM22 BROX EPHB3
HK1 ENSG00000158169 LETMD1 AC103563.2 SMCO4 EPN2 ENSG00000233487 AC012507.3 GAL3ST4 CHIT1 ALDH6A1 INKA1 SLC7A6 PDGFRB TRAPPC2L KRTAP5-14P AC104985.2 TESC SCRIB OTOA FHL1P1 PLCB3 ENSG00000267986 POLG2 TTC23L
HTD2 NCKAP1 LINC01149 ENSG00000279068 ARFGEF2 TBC1D4 HSPA1A ENSG00000256742 CATIP LINC00635 SLC9A7 ENSG00000173366 CCDC127 ZNF599 TK1 MAML2 SLMAP ENSG00000267261 CHRM1-AS1 HEMK1 NOL4L FAM199X LINC00886 IGLV1-47 PGM2
INTS7 ATP5ME ZNF140 ATAD2B PPP1R26 PTK2 AC016738.1 C1R TNNT2 ENSG00000256982 IER2 SFRP4 SBNO1 HNRNPDL SPHK1 ENSG00000167774 MIR17HG CNOT10 CPNE4 INO80D AC007106.1 LRIG1 DOP1A FGF12-AS2 GTF2A1-AS1
WASHC5 ENKD1 DUSP11 ENSG00000253666 LINC00662 ENSG00000248161 RAI1 MRO AL359182.1 ALG9 STAP2 NECTIN2 ENSG00000250910 AC091062.1 SNHG11 ENSG00000258186 SNHG17 CRTAM WWTR1 CYP51A1-AS1 NRXN3 ROR1 SNORA17B TRMT44 AC005609.4
DST SLC26A6 ICA1L EHD4 DDHD1 VPS37B DDX6 KMO PDLIM2 ELF4 DCTN1 TNPO2 RINT1 GALNT12 ENSG00000255254 RPL36A-HNRNPH2 AC009812.1 SUPV3L1 RNF14 TTYH2 CRIP3 C20orf203 SLC71A2 PGCKA1 TOMM20
PCDHGA1 PSME3IP1 TRIM31 ENSG00000225914 CYP1B1 AMMECR1L RBM23 SAT1 CNNM2 LARGE1 METTL21A FAM241B ENSG00000228953 SPOCK1 FXYD6 ACTN2 NCEH1 NHS AKAP11 RPRM BRI3 TRAV8-6 ENSG00000230438 LOC102724087 PAK1
AC099524.1 CGB2 HS3ST1 TMC5 BANK1 YDJC ENSG00000182057 ARMH1 NBPF19 ADPGK DVL1 WDR36 CASP2 MGAT4B RNF167 ENSG00000278324 AP001107.3 ALG13 CTDNEP1 ENSG00000224321 IRAK1BP1 DDX18 SPINT2 PAIP2 ENSG00000255568
ZC3H10 AC067817.1 TTC23L-AS1 AASDHPPT PCDHAC1 HOXA13 SYT11 ITGB6 RPL36A DPH7 DENND6A CHFR PROSER1 MEIS2 SUCLG1 ENSG00000250654 ENSG00000269145 ENSG00000255700 BCL11B ARID2 CCDC175 BRD9P1 LOC124904795 TRPV2 PLCG1
LINC02724 SAT1-DT OAT NPTN TM7SF2 PLEKHG2 ENSG00000223458 FAT3 RGS12 SLC11A2 RNF146 RPGR AC118553.1 GALK2 SNAPC4 REG4 ASPHD1 SMARCD1 LAMTOR1 PIK3R2 DHRS3 TVP23B CLCF1 NR3C1 AC022929.2
LINC02823 IL20 LINC01278 PCDHB16 FER UXS1 CCL27 NSRP1 KCTD9 GUSBP2 ATP13A1 CASKIN2 TDRD3 LST1 ZNF821 KCNIP2 TLK2 GALNT10 FAM133GP GTPBP3 NFKB2 MIR5194 TRPC2 P3H2-AS1 ENSG00000171570
ENSG00000226239 STEAP2 ZBTB34 AC114803.1 PIP4P1 ADSL TNIP2 AC009779.5 CDAN1 AC007656.2 CSMD3 RHOG SRP9 UPK2 PIEZO1 ACVR1C RNVU1-2A AC022706.1 FNIP2 ENSG00000258999 ELF3 ENSG00000224547 GLIS2-AS1 NECAP2 PEX5
PIK3AP1 CEBPD EOLA2-DT PLAAT1 IL6R NIN CFAP418 HERC1 UQCC6 LINC00853 PPRC1 AC134682.1 ASPHD2 HAAO BUB1B PSMA2P3 SHARPIN RN7SL82P SLC9A6 RNU6-559P GLYATL1-AS1 ENSG00000277444 TCF12 AC015967.1 FDX2
TMEM200A IRGQ NGDN NKG7 DTL PICALM ENSG00000264289 TAPT1-AS1 HSF4 PTPN18 ITIH5 RPUSD2 RAB2B RN7SL3 LRRC40 CCDC86 GNPTG FABP5P5 KIRREL3 ZNF251 PCDHGB7 GAB1 ALDH3B1 H1-2 PLXNB3
POMK MFGE8 CALM1 SLC44A1 MAN1A2 NR2C1 CRLF3 ENSG00000182621 LY6G5C ANKRD46 PLPP3 PPIE ERAP1 WNT2B FDXACB1 SPTSSA LINC02371 RUBCN ENSG00000236153 MTHFD2L SLC60A1 LINC02391 ZNF549 AC051619.7 MIPEPP3
ARHGEF37 SEPTIN4 SULF2 LSS AC073657.1 SSR3 EZR MYO15B ZNF212 TXNL1 PPP1R18 MAP3K6 LTBP2 GINM1 MCM7 MAPK14 APEH LOC105371240 TBC1D1 SLC25A51 TRIM35 ENSG00000267280 ZC3H18 ENSG00000280778 GCH1
MYCL ENSG00000228144 MIR4727 HPS1 AL162595.2 METTL25 SNAP29 SDHC LINC01890 FAM156A USP30 ANKRD31 CEP162 FAM225A NRSN2 CFAP58-DT GLT8D2 SLC35A3 DIP2B KCNIP3 FAHD1 ECPAS ENSG00000223349 ENSG00000256007 CNTN2
TMEM170A ENSG00000258658 TM7SF3 ENSG00000227036 TSHZ2 ZNF425 EOGT BRPF1 SNX33 ENSG00000273154 RNF103 ZNF691-DT RPL31P29 PCDHB4 ERH ATG9B PKP3 AP5M1 PVRIG LINC02454 CDC14B GPR17 MAP3K14 ENSG00000228933 FLNB
LINC02552 ENSG00000255790 ZNF582 TNFRSF10A-DT LINC01251 CARD19 NAA50 FAM187A TMEM50B NUDT3 ENSG00000276678 IL6-AS1 TMEM150A EEF2K REV3L SGMS1 MANBAL SMARCC2 RNU4-15P KCNH1 FNDC5 RASAL1 OR1X5P ILF3-DT EOLA2
DCAF1 HSPBAP1 ENSG00000259864 ISY1-RAB43 SFMBT1 APC2 ZNF516-AS1 PILRA AP003031.1 STAG2 TSNAX RUBCNL RERGL ENSG00000168852 PLEKHG4 ANKRD11 TBX10 CCDC184 KDELR1 SETD3 ZNF582-DT PIR ANKRD10 TIMM8B LINC01990
CPNE8 ENSG00000278144 LRRC23 AL591222.1 SRCIN1 PTDSS1 ZNF329 DDI2 ENSG00000230515 LTBP1 ENSG00000248235 LINC02684 MRPL34 AP5S1 DNM1 NDUFAB1 APOO SPRY1 PSMD1 ENSG00000233008 ZNF594 LIN9 AL357140.2 ENSG00000230731 SLC37A2
ENSG00000271538 PAFAH2 AMPD3 AL627171.1 FBXO34-AS1 CAPZB ENSG00000259288 BTN2A1 ENSG00000250914 TICAM2 USP39 AAAS RHNO1 WWP2 TDG MSL3 PCYT2 ZDHHC22 DYRK2 C1orf122 GPATCH2 CCDC85A SHF ENSG00000267471 AC015802.4
LMO1 RHOH NEDD8-MDP1 PDXDC2P-NPIPB14P UBR4 FASTKD5 ZNF579 DECR1 ENSG00000229291 SPTB BCL2L1 ARL2 COX7B SELENOH MOB1A TMEM18-DT ENSG00000268870 LOC124904769 TTC24 CLDN16 CEP85 PKD2 LRATD1 STAM2 RAB11FIP5
LOC101929488 LINC01923 TBC1D13 ACCS NEK5 CORO7-PAM16 ROCK2 COL9A2 ENSG00000249679 BRI3BP DRD1 UBE3A ENSG00000237980 SCN5A GASK1B AC020559.1 SAV1 ZNF274 HAPSTR1 PRKAR2A-AS1 TREX2 SHISA9 SLC16A3 CCPG1 SH2D7
LRRC59 ENSG00000279014 AP001107.5 POLR3A CLNS1A DTWD2 ZNF266 SLC14A2 FHAD1 MIR1238 PRSS27 SMYD4 MIR7-3HG PTGR1 ENSG00000223734 NCBP2 NOSIP DDAH2 TNFAIP3 ENSG00000149557 PRXL2B NRP1 RNU4ATAC CZIB-DT CRELD1
PHLDB1 EEF1A1P45 RPS15 ZNF510 NMB LOC391092 ENSG00000228393 HAGHL OPN5 SDCBPP1 RRP12 RGS4 DENND4B AURKAIP1 SS18L2 TNFRSF21 CFAP20DC-AS1 AC074286.1 NQO1-AS1 CDK11B RPL26L1-AS1 PHAX CPAMD8 CHD3 TMEM179B
CCND3 ACAP1 SSBP1 MUTYH ENSG00000268267 ALKBH2 FGF8 VPS13D COIL DNAJC2 RHEB CYB561D1 CYRIB COQ10A SDK2 RRAGA CDK13 TAFA2 MIGA2 CDC20 BTN2A3P APOBEC3D DET1 ZEB2-AS1 MIR548AQ
PPP1R3E LOC101928053 CRYGS KRT10-AS1 TMEM208 ZNF423 FTCDNL1 BTK KLHL6 ZNF391 ENSG00000262099 TRAV8-3 PLAU ESAM AL136131.2 ENSG00000267618 CCDC9 COMMD1 AL139286.2 G6PD REEP6 SUPT5H ZNF706 SUFU PARP3
ENSG00000254732 CCDC194 NOP56 AZI2 RPL6 CYP4V2 NDUFB6 LOC100506474 CDKL4 CACNA1H TRAV17 ZDHHC18 TMEM44 EPB41L4B MAP3K5 IRF8 BEND6 BCL9L LINC02709 LOC101927413 C19orf47 AC245140.2 TRAM1 TMEM272 LMBR1
KCTD14 MYL6B ENSG00000237092 SEPTIN2 RNU6-678P HOOK2 RIC1 UBE2V1P7 ADCK5 ZNF570 S100A1 TFAP4 BRWD1 ENSG00000258230 MCTP1 MEGF8 ENSG00000283162 RAB11A SNRK XKR9 ENSG00000279122 CAPN12 ENSG00000248503 MRPS30-DT CIDEB
FKBP5 TMEM222 AL360270.3 PCGF3 SLC6A6 ANAPC16 FAM76A AC078828.1 PCTP AC078852.2 ANKRD13A CCT5 ARRB2 ESPNL IL18R1 ZMYM1 RUFY4 GRIFIN ZNF19 ZNF25-DT RPLP0P12 MELTF-AS1 ZNF335 MIR1322 ENSG00000273189
PIGP CHP1 CDIPTOSP SRRM5 INTS6L AC064807.3 CEMIP BX323046.1 ENSG00000124593 SLC35B1 TSPAN4 SERPINE1 ZNF71 TPGS1 ANXA5 AGO2 COL17A1 SCGB1C1 WDR90 ECHDC2 PTPRU ENSG00000259059 LTBP3 ITGA5 BCL2
ARG2 CDC14A PRKCH CLIP1 ESS2 H4C5 ZMYND10 COXFA4L3 MAFB ICE1 TNFRSF11B LINC02453 AP1S1 TRAV35 CCNJ AC092119.2 RBM15B ENSG00000260281 DPYSL2 UBE2Z USP27X RASSF5 SDHA MIR4697HG NADK
UVSSA PRR7 LINC01132 MEF2A RETREG3 SLC7A11 LINC03051 EXD3 HIP1R AC233992.3 NGFR ENSG00000213904 LTAP1 GPR108 CCT8 EYA3 COQ2 JUP MIR4525 ZNF462 FGR AC004156.1 TIGIT NSG2 RNA5SP323
OSGIN1 VESTAR ENSG00000280400 ODAD1 NEDD1 AC121761.2 ENSG00000260411 RNU6-643P CDKL3 CKB ENSG00000253603 RBBP5 PKHD1 PLEKHM1P1 C1orf220 EDAR AC007375.3 ENSG00000259712 SVIP AC243967.3 ENSG00000177418 VILL AC012366.1 SIN3A BRAP
ENSG00000234279 CCDC74A TOR2A SYT17 SLK HOXA5 GDA ATP8B4 LRIG2 PDIA3 THOC2 AC104123.1 RN7SL68P OR1X1P LSM1 PRICKLE1 ENSG00000233937 EFNA4-EFNA3 SCP2 ZNF512 ADAMTS7 ENSG00000260209 ENSG00000224043 MIR4531 HPCAL1
COX7A2L TMC4 ENSG00000231793 STK26 ZNF598 RGMB GFM1 COX5A VIM-AS1 LOC105370409 LINC01116 SNORD54 QRFP SCG2 UQCRB-AS1 AJM1 JAK2 BCKDHA AC073288.2 LIMD1 LRRC8C-DT AC009133.2 VIRMA-DT ZRANB2 JAGN1
ENSG00000228340 TXNRD1 PTPA BMF MRPS7 SLC66A2 COL16A1 TRAPPC3 REV1 TFE3 SEMA4B GET3 PAK1IP1 NEURL3 MRPL36 TAF1D AC008875.1 PRPF18 TRIP10 CA11 PTK7 WDSUB1 EMC10 SPEN RNVU1-4
TRIB3 RTTN RN7SL181P MAP4K5 HLA-DMA DNMT3A EFNB1 TBK1 NRP2 ENSG00000280426 BLTP1 PIERCE2 ENSG00000245958 RPS14 RAMP1 ALG10B THOC5 TMEM116 TNFRSF19 CCZ1 CRB3 ANKRD39 RNU5E-1 CSHL1 BACC1
HDDC3 MOK ELMO3 KPTN DLG3 C2CD3 AC103591.3 PCCB ADAM15 NR1H3 LRRC36 ATIC RWDD3 ENSG00000250634 ENSG00000249249 NSD3 TRAJ52 NPR1 MAPRE3 SEPTIN8 MIR5091 P2RX5 TBC1D19 SNORA13 GDPGP1
DPP8 LINC01399 MEAF6 LINC01431 PNMT LINC00254 IRAG2 ENSG00000235035 GTF2H2C RORA-AS1 SPG11 MYO3B-AS1 ENSG00000213228 SNORA74C-2 AGRN ENSG00000270604 LINC00574 ENSG00000260669 MIR5708 SAXO6 BASP1 CDH24 ENSG00000186854 TRDMT1 HINT3
IDH1 PSKH2 LOC105371279 RAB5IF ENSG00000230530 DNLZ TRGV3 CPNE7 ZDHHC8BP EPC1 CHDH XYLB C4orf46 MC5R FRG1CP TRIM69 ARFRP1 LOC124900192 CCDC124 CEP112 AC100778.1 NEAT1 LINC02029 CHEK2 RGL3
RAB11B-AS1 TP53I13 ZNRD2 DSCAML1 SEMA3C HOXC10 INTS12 SELENOM AC004594.1 NDUFA7 AC007991.3 RNU7-194P CENPE SGO1 EBF1 DTYMK BIRC3 AC092807.3 ZNF839 TPR LIMK2 ENSG00000251445 ENSG00000279250 CBFA2T3 ZBTB35
FRG1HP NALT1 LOC124900886 RCE1 GOLT1A NCKIPSD TENM4 KCNK5 CD276 GSTP1 MIR4435-2HG PPA2 CENPQ USP7 ENSG00000271119 VPS25 ZNF25 CCDC90B AC005740.4 CRYL1 AGFG2 TMTC1 RHOF CPT1B ENSG00000255267
MAP2K2 L3MBTL1 AC004069.1 ENSG00000256030 FERMT2 RNF207 ENSG00000232909 AC007029.1 THEM6 FN1 STARD10 STRN4 ZBTB45 PRDM8 ENSG00000264538 ENSG00000228512 ENSG00000251604 LSP1 LIN52 AQP7 MYNN EXOSC7 ATP1B3 CYREN AP001972.4
FAM86JP SLC25A23 YTHDF2 STK17B FAM117A PLEKHA7 ORAI3 DUSP13B RBM15-AS1 AC106028.2 DZANK1 EZH2 SH3RF2 MED4 CCNK CRKL NAPA ACSL4 FITM2 LINC01619 TMEM87B ALDH3A1 GOLGA7 COBLL1 SLC35H1
LNCTAM34A HOXA10-HOXA9 MRGPRG-AS1 INPP4B ARPC4 KHK SLC25A15 ENSG00000228616 GABARAP USP27X-DT AC024267.6 CAPN14 MYO19 TK2 SAR1B TBX6 PSMG2 POLR3F PTPRG ENSG00000244668 TEKT4 MYOF STX6 STXBP3 MAGI1
CREM ZNF710 TSC22D1 NYAP1 IGLV4-69 AC022201.2 COPS7B ARHGAP9 SGTA MYRF HNRNPA3 ENSG00000230157 PPP3R1 ARID3B ALG10 ENSG00000260007 AC004637.1 AP3M1 PARL SH2D3A IL17RB AC008522.1 ENSG00000248121 ENSG00000267001 DNAH2
VPS51 COL14A1 MYO18A SCNN1A TOP3B ZNF747 LEFTY1 HSD11B1L KRT8 DENND1C PXN PPP1R21 RBPJ PRPF19 ENSG00000251550 SEL1L3 DIXDC1 CD2AP SIRT4 TUBG1 B3GLCT ELK4 HSPA9 RNU6-1236P PCBP1
DPYSL3 ELOA-AS1 STIM1 FAAP24 PKMYT1 SLC27A5 SKIL RPLP0 ZNF772 DIS3L2 CNOT11 PRKAR2A ELAC2 FBXO34 VAV1 MISP3 C3orf49 AL390066.1 C12orf42 ZZEF1 CLU MKLN1 UBP1 RPL13AP21 MARS1
S100A14 CARF PUS1 AC022146.2 LRWD1 GALNT4 CFAP74 SPATA17 NRARP WIPF2 FKBP11 NFE2L3 MIPEP ARFGAP2 FIBCD1 DPH6-DT ENSG00000254554 MRPL17 ASS1 DAGLB MADD ELL3 UQCRC2 CCDC144A PARP6
POMT2 CREB3L1 STAP1 AC027796.1 INTS1 DNAAF3 KRABD2 KCNF1 TRIB1 NIP7 ENSG00000274173 ENSG00000105889 ESRRA LRP2 ZNHIT2 EBNA1BP2 SRSF9 APBB2 DTX1 RBM10 RNU6-653P HECTD4 LOC124903031 AC010547.2 ENSG00000266202
DCAF6 ARL4A STUM LOC124904890 CRAMP1 AC073263.2 CCER1 ANKRD24 ARHGAP11B-DT HCN3 FUCA1 CLCN2 IGLV9-49 ELN ENSG00000237274 ENSG00000238279 CDC42SE1 HDAC10 BSCL2 DCLK3 AC125613.1 AC132872.3 STX10 SLC25A48 RDH5
ENSG00000268266 ENSG00000227775 RNU6-859P CHSY1 RN7SL382P RN7SL784P TAF15 FRMD6-AS1 MFAP1 VRTN RND2 ENSG00000215067 NMNAT1 CLEC12B MECR CPSF2 NBN FBXO42 RRBP1 RN7SL815P FGF18 ATXN7L3B RADIL PAXIP1-DT LOC101928796
VPS18 AC138207.4 USP32 ZNF354A NANS AC005013.1 MRPS34 PAX5 ALDH1L1 AL390195.1 PHIP GRAMD1C NEK3 SPEG ADARB2 PCBP4 FADD ENSG00000272921 LINC03050 KIF1B IGF2BP3 CPE MED24 TDP2 ZNF250
BAIAP2 ENSG00000278013 AC068643.1 ENSG00000203709 ENSG00000279498 TRIM15 ENSG00000223398 SNHG7 BCRP2 MAP2K5 ENSG00000244627 FBXL2 SLC25A32 SLC37A4 ENSG00000254692 POLR2L NOL11 AL357033.3 LINC-PINT ADAM11 MMADHC PLGRKT RHOU FBXO24 ENSG00000260498
RASGRP3 IFT38 SOCS3 TAF1 RALGAPB SLC4A7 ENSG00000258017 NAGLU ENSG00000237879 ENSG00000245750 RPS20P29 TENT4A DOK2 RILPL2 RAPGEFL1 FMO5 ARK2N RALGDS PSMC4 UNC13D AHCTF1 CELA2B AC005906.2 EMC2 COLCA1
GNA14-AS1 LINC02372 KAT14 ENSG00000159247 TRADD ATP6V0D1-DT UQCC2 RNU6-1177P AC009509.2 STAT5B HAUS6 JAG2 TBC1D10C MICAL3 OTUD5 INTS8 DEF6 TNFRSF10C SENP3 GEMIN4 CCAR2 EIF2S1 ENSG00000263809 CHORDC1 ENSG00000236527
AK6 MMS19 SP7 CHURC1-FNTB ABCA2 MRPS27 ACSM1 DHPS SMTN GFRA2 RNA5SP82 DDX5 IGHVII-60-1 DCAF8 RPS17 SACK1D MAP7-AS1 ENSG00000253865 STYK1 ITGA2B GPSM3 VEZT SNX10 AC079305.1 ENSG00000224032
DNAJC11 AP2S1 ARL6IP1 HTRA2 BLTP3B-DT USP34-DT FAF2 TRIM46 PINX1 GRWD1 SYNPR UBA5 BABAM2 ANP32B CLSTN3 STEAP2-AS1 UBFD1 RNF185 MS4A6E WDR83 FOXA3 ALDOA USP47 AIMP1 ENSG00000223546
CARHSP1 GLB1 ARL14EPL PSMA3 ENSG00000233860 TMED1 RNF123 AJUBA STPG2 ENSG00000253445 ATP5MC3 SNHG33 RPL13P5 ADGRG1 FCHSD2 CCNT1 AP001062.2 FRA10AC1 SFMBT2 ACSF2 ENSG00000259080 PLXDC1 SLC39A11 WNT10A NLRP12
GIT2 BATF3 PDZD9 SSUH2 ENSG00000253677 CTHRC1 GNG2 PRIM2 ENSG00000244619 C19orf38 FZD9 NOL8 PPP2CB PRR12 HEXIM1 IQGAP1 MGAT1 ELOVL7 EHD2 RBM17 U2SURP-AS1 TSFM SLC16A1 MYL12B WRAP53
RNASEK RAB26 ENSG00000215790 CLASP2 NPAT PTP4A2 MRPL58 AC136475.7 FARS2 PRKCE ENSG00000228667 RBL1 ZNF219 TMEM120B DYRK1B ENSG00000258384 ENSG00000247570 IST1 NHLRC1 H3C12 TEX48 MRPS2 ENSG00000261487 PPP2R5A YWHAG
PDE2A-AS1 ENSG00000256379 KIAA0513 RUSC1 AL138899.1 SAMD4A TMC6 ENSG00000200488 JADE1 AC068205.2 RBM39 SRSF8 PBX1 ENSG00000124224 USP19 MAPK1IP1L CIC SLC61A1 ITLN2 MIB2 CLEC17A ENSG00000231909 AL021878.2 LIMK1 MELTF
RFX1 TPP1 HNRNPF YARS2 MAN2A2 MS4A1 ASCL1 CLMN CREBBP ENSG00000234928 ENSG00000279063 RPN2 EID2 ENSG00000264920 INTS10 SEMA4D EFNA3 CPD ZZZ3 ENSG00000260678 AC001226.1 SLC33A1 CYB5A ASAP2 AL132801.1
ENSG00000267760 CFAP410 CACUL1 HAT1 MIR6068 TDRD10 AHCYL2 MAT2A AGO1 MCPH1-DT RAB11FIP1 PLK2 RNU6-709P PCDHGC3 ERMN ENSG00000250770 ABCA15P ENSG00000270330 ENSG00000197099 PRR14 XPNPEP1 RASL11A DYNC1I2 AGFG1 CES3
AL442128.2 DAP3 CASC18 GTF2F1 AC011005.4 ATAD3A AC118658.1 ZBTB20 THSD4 SNRPA ENSG00000281656 LPIN2 ENSG00000233720 EIF2AK4 CHIC1 GUCY1B1 MIR194-2HG AC005332.4 SLC25A38 NUDT6 PARP1 HNRNPD LINC01285 GNPTAB ST3GAL5
ENSG00000276664 GH1 ANKRD19P ATP6V0D2 TRIR TSSK3 KBTBD3 KYAT1 METTL2A PRKAG2 SPECC1 LBX2 ENSG00000257433 CSTPP1 SNHG20 LINC00960 CORO6 ZNF575 ENSG00000231304 ENSG00000269476 SLC38A10 MIR3939 RSKR ACAD11 ENSG00000256035
PCOTH TMEM237 LSR HID1 HADHB OS9 EFR3B SPCS1 SEMA3A PLPBP LSM11 BCOR MAPRE2 SCGB2A1 DEPDC1 Metazoa_SRP LOXHD1 PCNX3 DYNC2I2 INTS15 SPRED1 ALKBH5 C8G TCTN1 SLC39A9
PRRC2B ANKRD36B MIR4695 TRAF3IP2-AS1 ZNF671 NKD1 CENPS-CORT NCOA2 FAM111A YIPF6 SPART ARHGAP17 MAPK9-DT MPZL2 LOC729732 RFXANK DIDO1 TFAP2C SLC38A2 HMGA1 BIN1 CIB4 SPATA41 ENSG00000260923 ARID1B
NTNG1 USP51 SLC36A1 KHNYN AC011352.1 ZNF417 AL645608.8 ENSG00000232788 SMPD4 ENSG00000236993 ZNF461 COL27A1 LINC01569 PAQR4 ARHGAP26 CREB5 LINGO1-AS2 ENC1 PYM1 LINC03234 TRAV40 KPNA6 ENSG00000271380 C2CD5 CFAP58
GNAI2 TBC1D3P7 ENSG00000260430 MRPL1 ZYX SMIM5 ELP5 HAPLN2 HADHA NLE1 RNF215 PPT1 NEDD4 SLC3A2 OXTR ENSG00000254279 STIM2 ELOVL6 PDRG1 CFAP54 SOCS2 AC008667.4 S100A11 RAPGEF1 TRABD2B
PABPC4 SCAP TADA3 ZNF282 ENSG00000258591 TSPEAR-AS1 LINC02482 VPS33A MRPL39 LOC107984948 ENSG00000270344 ENSG00000267751 AFF4-DT PHF12 ENSG00000257767 MIS18BP1 RNU6-826P PDCD1 ENSG00000263370 ENSG00000229498 FRG1-DT DOCK6 KBTBD4 TMEM219 WDR89
LINC02352 RNF166 SLC33A2 SRSF11 DNTTIP1 BICRA LINC02366 ENSG00000264057 RFK ENSG00000256164 PCBD2 TAF1C DHFR GSTCD VWA7 FCHO1 MLEC AC025162.2 ZNF639 MIR4505 DMTN DHX8 ACAP2 UQCRC1 PPIAP68
QKI LOC105370532 FIP1L1 FAM8A1 ENSG00000224366 NUDT21 SYNCRIP LTF LSM4 DNAJB4 ENSG00000272677 LOC124904542 SEC24B MROH5 TNK2 ARHGAP22 PRKG1-AS1 PRSS51 ENSG00000279799 BDH2 FASTKD4 PRKACA RCC1L CCR10 FAM111A-DT
NFKBID TTLL4 EIF2B4 MKS1 RAB27A CAMKK1 PRMT2IP EIF1B SLC35F6 ADH5 DIPK2B AP001160.3 IL6 PGAP1 BRCA1 EIF2D MIR6790 MIR4777 RPL39P28 LOC105370061 LRRC56 EIF4E3 DNAAF9 SCRN2 SSBP2
RSL24D1 RN7SL160P TMEM230 TMC7 SEZ6L2 WDR83OS LOC105373496 AC087392.5 LOC101927847 GDPD2 DNAAF1 H4C1 MED28-DT RPL17 TM2D3 ENSG00000258311 IRAG1-AS1 SNRPC DRC9 XPNPEP3 CEBPB TSNAX-DISC1 ENSG00000279877 PLEC LDC1P
PMPCB SLC39A8 RAB5C UROD BTN2A2 PRKCZ MORC2 GRK6 ENSG00000216519 PCDHB7 NOD2 SUMO1 DCTPP1 ADGRG7 ARHGEF7 TPK1 ZNF750 FLII MEIOC NR2F2-AS1 BRINP2 LOC101929657 CABIN1 LINC03034 MAP2K7
FERRY3 GSE1 ZNF408 C12orf76 MAFA IQUB LINC00682 LINC01128 RAB13 CSPG4P13 DCBLD2 SCAI FANCA PRKAB1 ENSG00000227486 KCTD1 ENSG00000225506 SLC25A45 CCDC9B NEURL4 UBE4B MMUT PIN1 AL450267.1 ACTMAP
RTL9 ATP8B1-AS1 UBE2B AC020978.5 ENSG00000265907 ZNF473 TRAV41 ZNF799 ADGRL1-AS1 UBAP2 ENSG00000272081 MBD6 RPS29 FBXL22 EML2 PSORS1C1 HMGN1P6 IREB2 ENSG00000268173 SDC1 PRPSAP1 ENSG00000228757 PRUNE1 DHX15 DMAP1
NRXN2 GCSH LACTB2-AS1 CDK4 ATG101 RUVBL2 SMG7-AS1 AP1G1 CIMIP5 SYN3 PARP8 NOXO1 ENSG00000281126 CDK20 HSPA2-AS1 SLC5A10 AC010761.2 CD1D Z97653.1 EIF2AK3-DT LNPK PPARD IKBKB DTD1 BAIAP2L1
NDUFA6 ITGB7 ENSG00000231840 ENSG00000260057 ENSG00000276210 PAH MYOM1 MND1 NFATC1 ZNF398 AKAP1 LOC105372710 RHOT2 RNF43 RHOBTB2-AS1 AP002478.2 NUMA1 ENSG00000271190 PCDHA13 ZUP1 SAFB ENSG00000259279 NBPF25P LCN15 SLC39A13
LOC105374235 CBL MACC1 OSTM1 ENGASE UBE2E3 ENSG00000281808 SF3B5 TNRC6B PTPN3 SELL MMRN1 KCNT1 PRPF40B EXPH5 LRRC34 PPM1J ESRP1 ZW10 ENSG00000277602 ANKRD20A5P ATL1 ENSG00000254893 MAT2B COPZ2
PDAP1 DIPK2A COL19A1 LINC02955 CELF1 IDH1-AS1 CCDC171 GYPC ITGB4 MUC1 MCOLN1 RNU7-196P SNX19 PRSS48 ENSG00000269181 PCDHGA12 CUL5 AC108868.2 CFAP97 ENSG00000237073 SPEF2 SMNDC1 CD55 ATP6V0CP3 ATP8B3
AL008635.1 ENSG00000204060 TRAP1 ENSG00000214772 ADM CD72 CCDC42 AC254629.1 ENSG00000267110 ENSG00000248993 AC017104.3 KPNB1 DMWD LINC03143 RAPGEF5 ZNF594-DT ENSG00000244065 AC006449.6 ANKS6 ENSG00000255663 MAGIX AC245014.1 CSTF2 PGAM1 UBR3
ENSG00000263237 TSHR PAFAH1B1 CCL4 CDKN1B WDR62 PPIL4 MRPS11 PABPC1 RIN1 KIFC2 ATOSB LRRC75B H3P41 CAPN10 GLRA2 NR2F2 USH1G NIPBL ENSG00000274086 AL034548.1 MYO7A AC092431.1 SAMD14 TRBV14
TAF4 ITPRIP CASP10 ARAF SIPA1L1 MET C15orf40 NUP188 SAMD4B CFAP251 ARHGEF26-AS1 RABL2B STIM2-AS1 FLJ13224 MIR4674 NME1 RCC2-AS1 YOD1 SLC6A15 CAMP ENSG00000259669 CIT POLR2J3-UPK3BL2 TRIM45 GHRHR
PGLYRP2 ST6GALNAC6 ABLIM3 EPHA1 PPP6R2 CACNA1A SPACA6 HIC1 PHC1 LOC101927708 ARHGEF16 BRSK1 CCDC110 AP001922.6 BOD1L1 YWHAB RPLP0P2 LOC100288637 PRAME ACY1 DDX46 ODAPH BARHL1 RECQL5 PLA2G12A
CEP120 ENSG00000271495 FRAT1 EPHB1 STX8 ENSG00000257477 MYOM3 STAT6 CCBE1 TNFAIP8 PDSS2 DCXR-DT HARBI1 KAT5 KCNQ2 LOC284788 H4C6 POLR3E RUVBL1-AS1 ISG20L2 FGF11 TMEM114 RCBTB2 SEMA6A ENSG00000229922
